Organism: Homo sapiens
Source: Harmonizome dataset InterPro Predicted Protein Domain Annotations
Set type: protein domain
Association: protein-protein domain associations by sequence similarity to domain signatures
Measurement: association by computational motif search

Genes (277):
ARHGEF26, PLEKHG6, BCR, PLEKHB1, PHLDA3, AGAP2, OSBPL11, ELMO2, KIF1B, ARHGEF5, MCF2L, AGAP11, ARHGEF6, OSBPL3, ARHGAP26, TRIO, ARHGEF19, PSD2, SPATA13, SKAP1, ARHGEF9, PLEKHN1, SNTA1, DNM3, ARHGEF16,
ITSN2, APPL2, OSBPL10, PHLDB1, PLEKHA5, RALGPS2, PLEKHH1, AGAP4, VEPH1, SH2B2, TEC, SKAP2, PHLDB2, ASAP2, FGD2, IRS1, OSBPL1A, OSBPL8, ADAP1, ARHGAP20, TECPR1, CNKSR2, DAB2IP, SNTB1, GRK2,
ARHGEF2, PLEKHA8, PLEKHB2, SH3BP2, DGKD, SOS1, RASA1, PLEKHA2, PLEKHJ1, KALRN, ARHGEF25, ARHGAP12, FGD4, PLCH1, ABR, SPTBN4, FGD6, FGD3, PLCG1, CADPS2, RASA2, CDC42BPB, SNTG2, PSD3, RAPH1,
OSBPL7, CYTH2, RASGRF2, PLEKHF1, AFAP1L1, MCF2L2, MPRIP, AKT1, PLEKHM3, ACAP3, ITK, PLEKHG7, PLEKHG5, PSD4, AGAP6, GRB10, PLEKHM2, PLEKHO2, OSBPL6, OSBP, DEF6, PLEKHA1, AKT2, CERT1, SH2B3,
CDC42BPA, SBF1, ARHGEF40, ITSN1, IRS4, DNM2, GAB3, GRB7, RASAL2, OPHN1, PHETA2, PLCL2, SPTBN2, OSBPL9, RTKN, PLEKHA6, PLEKHF2, EXOC8, SOS2, PLEKHG2, ACAP1, DOK7, DOCK11, PSD, PLCH2,
PLCD3, PLEKHO1, DAPP1, ALS2, GRK3, CDC42BPG, FGD5, RASA4B, PLCG2, PHLDA1, ARAP2, ARHGEF18, ROCK1, AGAP3, PLCD4, NET1, ARHGAP10, PLEKHH2, OSBP2, GRB14, RTKN2, FARP2, DNM1, VAV1, GAB4,
ARHGEF7, AFAP1, PHLDA2, DOCK9, PLEKHA4, IQSEC1, FERMT1, ARHGEF11, ARHGAP22, PLCD1, ARHGAP27, AKAP13, BMX, GAB2, DOK3, LOC101930241, ARHGEF1, SBF2, ELMO3, DGKH, PLEKHH3, PREX1, RALGPS1, ASAP3, ARHGEF39,
SPTBN1, ARHGAP9, IPCEF1, RASAL1, PLCL1, IRS2, NGEF, CMIP, AGAP1, ADAP2, SPTBN5, AKT3, AGAP9, PLEKHD1, RASA3, CADPS, PLEKHA3, PLEK, SYNGAP1, ARHGEF3, DOK2, OSBPL5, NIBAN2, OBSCN, PHETA1,
ELMO1, DOK6, CYTH1, STAP2, ANLN, PLEK2, TIAM2, ECT2, ARHGEF28, FERMT3, RASGRF1, ARHGEF12, AGAP5, TIAM1, ARHGAP25, DOK4, VAV2, FGD1, PLEKHG4B, FERMT2, ACAP2, PRKD1, ARHGAP42, IQSEC2, SNTG1,
ARHGAP23, STAP1, SH2B1, KIF1A, MCF2, PLD1, ASAP1, ARAP3, DOK1, PHLPP1, APPL1, PLD2, RASAL3, ARHGAP24, TRIOBP, AFAP1L2, DOCK10, ARHGAP21, PLEKHS1, PLEKHG4, GAB1, PLEKHA7, BTK, MYO10, PHLDB3,
CIT, SNTB2, SWAP70, PREX2, TEX2, NIBAN3, TBC1D2, PLEKHG3, CYTH3, PLEKHM1, DGKK, APBB1IP, CERK, PLEKHG1, DOK5, VAV3, ARAP1, PRKD3, FARP1, CYTH4, RASA4, IQSEC3, ROCK2, ARHGAP15, CNKSR1,
PRKD2, TBC1D2B

Set: Pleckstrin homology domain
Link: https://www.ebi.ac.uk/interpro/entry/IPR001849
